Organism: Drosophila melanogaster
Source: FlyBase phenotype annotations (phenotypic class, or the anatomical structure affected)

Genes whose perturbation gives this phenotype (7):
- bowl (brother of odd with entrails limited): bowl<unspecified> PMID:39374304
- D (Dichaete): D<r8> PMID:10753518
- drm (drumstick): drm<unspecified> PMID:39374304
- Egfr (Epidermal growth factor receptor): Egfr<f2> PMID:11839268
- hop (hopscotch): hop<Tum> PMID:14654218
- lin (lines): lin<unspecified> PMID:39374304
- Stat92E (Signal-transducer and activator of transcription protein at 92E): Stat92E<06346> PMID:14654218

Further genes annotated to more specific terms (85):
amd, AMPKalpha, babo, baz, bcd, byn, cad, cnk, crb, CycE, daw, Delta, dib, Diedel, Dll, dor, dpp, enc, fand, Fas3, fkh, fog, fs(1)N, hh, ida,
Ino80, inv, Inx2, Kr, l(1)1Ef, l(1)air1, l(1)air10, l(1)air11, l(1)air12, l(1)air16, l(1)air3, l(1)air4, l(1)air5, l(1)air6, l(1)air9, MAPk-Ak2, Mcr, Mekk1, mmy, mr, mxc, Myo31DF, N, NFAT, otp,
p38b, pbl, per, phtm, Raf, raw, retn, rho, rib, ripp, S, sad, shd, shg, sim, Smox, Smurf, sna, speck, spi, spo, sqh, stmA, Syx1A, thr,
tim, tll, tnc, tor, trh, tsl, udt, upd3, vari, wg

Phenotype: hindgut
A posterior part of the alimentary canal derived from the ectoderm. It extends anteriorly from close to the point of attachment of the Malpighian tubules to the anus. It is lined on its luminal side by an impermeable cuticle (Skaer, 1993).
Identifier: FBbt:00005384
Parent terms: is a multi-tissue structure; is a gut section
Child terms with annotated genes: embryonic/larval hindgut (60); adult hindgut (8); hindgut muscle cell (2); embryonic hindgut (31); rectum (11); anal pad (24); hindgut epithelium (3)
